CASP8AP2 (Homo sapiens): relations recorded in MSigDB transcription factor motif sets

CASP8AP2 has its expression controlled by E2F1; E2F4; MAZ; RB1; SP1; TFDP1; TFDP2.